Organism: Escherichia coli K-12
Source: Gene Ontology annotations
Aspect: biological process
Evidence codes: IBA biological aspect of ancestor; IDA direct assay; IEA electronic annotation; IMP mutant phenotype

Genes annotated directly (8):
- adiA (arginine decarboxylase, degradative): acts upstream of or within, IDA PMID:4870599 | involved in, IBA
- astA (arginine N-succinyltransferase): involved in, IEA; IBA
- astB (N-succinylarginine dihydrolase): acts upstream of or within, IMP PMID:9696779 | involved in, IBA; IEA
- astC (succinylornithine transaminase): acts upstream of or within, IMP PMID:9696779 | involved in, IEA; IBA
- astD (aldehyde dehydrogenase): involved in, IEA
- astE (succinylglutamate desuccinylase): involved in, IEA
- sad (succinate semialdehyde dehydrogenase (NAD(P)(+)) Sad): acts upstream of or within, IMP PMID:17873044
- speA (biosynthetic arginine decarboxylase): acts upstream of or within, IDA PMID:4571773 | involved in, IEA

GO term: L-arginine catabolic process
The chemical reactions and pathways resulting in the breakdown of L-arginine.
Identifier: GO:0006527
Synonyms: arginine breakdown; arginine catabolism; arginine degradation
Parent terms: is a arginine metabolic process; is a amino acid catabolic process; is a proteinogenic amino acid catabolic process
